regulation of cell division
Gallus gallus, Gene Ontology annotations

Any process that modulates the frequency, rate or extent of the physical partitioning and separation of a cell into daughter cells.

Identifier: GO:0051302
Parent terms: is a regulation of cellular process
Regulates: regulates cell division
Child terms with annotated genes: regulation of asymmetric cell division (1); regulation of epidermal cell division (2); regulation of cytokinesis (55); positive regulation of cell division (31); negative regulation of cell division (9); regulation of stem cell division (3)
Aspect: biological process
Evidence codes: IBA biological aspect of ancestor; IEA electronic annotation; ISS sequence or structural similarity

Genes annotated directly (2):
- LOC107051263 (fibronectin type III and SPRY domain-containing protein 1-like): involved in, IBA; IEA
- RACK1 (receptor for activated C kinase 1): involved in, ISS

Genes annotated directly: involved in, IEA (14):
- CIB1 (calcium and integrin binding family member 1)
- DLL1 (delta like canonical Notch ligand 1)
- DR1 (down-regulator of transcription 1)
- EFHC1 (EF-hand domain containing 1)
- KAT14 (lysine acetyltransferase 14)
- KAT2A (lysine acetyltransferase 2A)
- KIF18B (kinesin family member 18B)
- MBIP (MAP3K12 binding inhibitory protein 1)
- PLK3 (polo like kinase 3)
- SGF29 (SAGA complex associated factor 29)
- TADA2A (transcriptional adaptor 2A)
- TADA3 (transcriptional adaptor 3)
- YEATS2 (YEATS domain containing 2)
- ZZZ3 (zinc finger ZZ-type containing 3)

Further genes annotated to more specific terms (70):
A0A3Q2UD49 AHCTF1 ARF6 ATXN10 AURKB BBS4 BCL2L1 BECN1 BIRC6 BLM CALM1 CCDC66 CCP110 CDC14A CDC14B CDC42 CDC6 CHMP4C CIT CSPP1 CUL3 CXCR5 DRD2 E2F7 E2F8
ECT2 EXOC7 FGF1 GIPC1 GIT1 INSC KDF1 KIF13A KIF14 KIF20B KLHL21 KLHL9 MAP10 MDK MLLT3 MYC MYO19 NELL2 NKX3-1 NUP62CL PDXP PIK3R4 PLK1 PRC1 PRKCE
PTCH1 RAB11A RAB11FIP3 RAB11FIP4 RACGAP1 SETD2 SFN SFRP2 SHH SIRT2 SMYD5 SPAST SSTR5 SUSD2 TGFB2 UVRAG VPS4A WNK1 ZFYVE19 ZFYVE26
